pre-t-lymphocyte
Homo sapiens, Harmonizome dataset TISSUES Curated Tissue Protein Expression Evidence Scores

Set type: tissue
Association: protein-tissue associations by integrating evidence from manual literature curation
Measurement: association by literature curation

Genes (8):
CD99L2, EXOSC10, GRB2, PLCG1, TCF4, TNFSF11, TRAIP, TRIM21
